membrane (part 2 of 2)
Arabidopsis thaliana, Gene Ontology annotations

A lipid bilayer along with all the proteins and protein complexes embedded in it and attached to it.

Identifier: GO:0016020
Parent terms: is a cellular anatomical structure
Child terms with annotated genes: plasma membrane (3725); clathrin-coated pit (27); outer membrane (585); extrinsic component of membrane (53); organelle membrane (2744); phagophore assembly site membrane (15); photosynthetic membrane (457); nuclear outer membrane-endoplasmic reticulum membrane network (667); coated membrane (69); side of membrane (60); plasma membrane region (43); membrane protein complex (601); membrane microdomain (5)
Aspect: cellular component
Further genes annotated only to more specific terms: 3775
Evidence codes: EXP inferred from experiment; HDA high-throughput direct assay; IBA biological aspect of ancestor; IDA direct assay; IEA electronic annotation; ISS sequence or structural similarity; NAS non-traceable author statement; RCA reviewed computational analysis; TAS traceable author statement

Genes annotated directly: located in, IEA, continued:
ARAC5, ARAC9, ARASP, ARC3, ARL1, ARL2, ASAT1, AST56, AST91, AT1G01230, AT1G01335, AT1G01453, AT1G01500, AT1G01540, AT1G02190, AT1G02270, AT1G02630, AT1G03070, AT1G03260, AT1G03270, AT1G03370, AT1G03440, AT1G03990, AT1G04210, AT1G04360,
AT1G04570, AT1G05140, AT1G05170, AT1G05210, AT1G05220, AT1G05640, AT1G05700, AT1G06210, AT1G06470, AT1G06840, AT1G07025, AT1G07030, AT1G07550, AT1G07560, AT1G07710, AT1G08160, AT1G08440, AT1G09330, AT1G09440, AT1G09460, AT1G09483, AT1G10090, AT1G10150, AT1G10280, AT1G10380,
AT1G10800, AT1G10850, AT1G10880, AT1G10900, AT1G11050, AT1G11540, AT1G11730, AT1G11905, AT1G11915, AT1G11940, AT1G11960, AT1G11990, AT1G12340, AT1G12390, AT1G12500, AT1G12600, AT1G12730, AT1G12760, AT1G12990, AT1G13050, AT1G13230, AT1G13830, AT1G13910, AT1G14040, AT1G14390,
AT1G14688, AT1G14970, AT1G15120, AT1G15190, AT1G16260, AT1G16360, AT1G16700, AT1G17270, AT1G17500, AT1G17620, AT1G17910, AT1G18000, AT1G18010, AT1G18265, AT1G18390, AT1G18420, AT1G18910, AT1G19230, AT1G19390, AT1G19970, AT1G20180, AT1G20550, AT1G20823, AT1G21380, AT1G21790,
AT1G21920, AT1G22200, AT1G22460, AT1G22600, AT1G23465, AT1G23980, AT1G24485, AT1G24650, AT1G25320, AT1G25480, AT1G25520, AT1G25570, AT1G26130, AT1G26200, AT1G26730, AT1G27120, AT1G27190, AT1G27200, AT1G27480, AT1G27520, AT1G27700, AT1G28040, AT1G29020, AT1G29025, AT1G29200,
AT1G29310, AT1G29380, AT1G29730, AT1G29740, AT1G29820, AT1G29830, AT1G29960, AT1G30690, AT1G30845, AT1G30935, AT1G31300, AT1G31730, AT1G32090, AT1G32127, AT1G32930, AT1G33230, AT1G33265, AT1G33430, AT1G33475, AT1G33600, AT1G33610, AT1G33612, AT1G33670, AT1G33700, AT1G34040,
AT1G34060, AT1G34110, AT1G34420, AT1G34490, AT1G34500, AT1G34520, AT1G34580, AT1G34640, AT1G35170, AT1G35180, AT1G35330, AT1G35350, AT1G35510, AT1G35710, AT1G36005, AT1G36050, AT1G36980, AT1G38131, AT1G43580, AT1G43630, AT1G43900, AT1G43910, AT1G45010, AT1G47330, AT1G47830,
AT1G47885, AT1G48230, AT1G48440, AT1G48510, AT1G48990, AT1G49030, AT1G49050, AT1G49100, AT1G49260, AT1G49470, AT1G49580, AT1G49960, AT1G50740, AT1G50950, AT1G51040, AT1G51340, AT1G51610, AT1G51770, AT1G51790, AT1G51805, AT1G51810, AT1G51820, AT1G51830, AT1G51840, AT1G51850,
AT1G51860, AT1G51870, AT1G51910, AT1G52180, AT1G52190, AT1G52330, AT1G52600, AT1G52630, AT1G52870, AT1G53010, AT1G53100, AT1G53290, AT1G53420, AT1G53430, AT1G53530, AT1G53660, AT1G53710, AT1G53770, AT1G53820, AT1G54280, AT1G54320, AT1G54540, AT1G55230, AT1G55240, AT1G56120,
AT1G56140, AT1G56145, AT1G56610, AT1G56720, AT1G57550, AT1G57600, AT1G57980, AT1G58320, AT1G60160, AT1G60890, AT1G60995, AT1G61280, AT1G61670, AT1G61740, AT1G61760, AT1G62305, AT1G62320, AT1G62330, AT1G62880, AT1G62950, AT1G63010, AT1G63110, AT1G63170, AT1G64065, AT1G64460,
AT1G64650, AT1G64890, AT1G65080, AT1G65550, AT1G65820, AT1G66540, AT1G66852, AT1G66855, AT1G66870, AT1G66910, AT1G66920, AT1G66930, AT1G66940, AT1G67000, AT1G67025, AT1G67510, AT1G67720, AT1G67880, AT1G67890, AT1G68070, AT1G68380, AT1G68390, AT1G68570, AT1G68630, AT1G68650,
AT1G68710, AT1G68780, AT1G69450, AT1G69480, AT1G69730, AT1G69860, AT1G69990, AT1G70250, AT1G71070, AT1G71090, AT1G71940, AT1G72100, AT1G72160, AT1G72200, AT1G72220, AT1G72460, AT1G72700, AT1G72820, AT1G73020, AT1G73066, AT1G73340, AT1G73430, AT1G73810, AT1G74130, AT1G74140,
AT1G74240, AT1G74360, AT1G74410, AT1G74450, AT1G74770, AT1G74800, AT1G75000, AT1G75140, AT1G75760, AT1G76270, AT1G76400, AT1G76570, AT1G76970, AT1G77350, AT1G77610, AT1G77660, AT1G77810, AT1G78520, AT1G78560, AT1G78620, AT1G78720, AT1G78800, AT1G79010, AT1G79480, AT1G79620,
AT1G79710, AT1G80290, AT2G01080, AT2G01090, AT2G01680, AT2G01720, AT2G01820, AT2G02780, AT2G03040, AT2G03240, AT2G03250, AT2G03260, AT2G03505, AT2G04066, AT2G04305, AT2G04850, AT2G04910, AT2G05320, AT2G05760, AT2G05790, AT2G07565, AT2G07687, AT2G07689, AT2G07695, At2g07695,
AT2G07707, AT2G07718, At2g07718, AT2G07739, At2g07739, AT2G07768, AT2G07783, AT2G07785, AT2G07786, AT2G13290, AT2G14520, AT2G14695, AT2G14835, AT2G14860, AT2G15240, AT2G15300, AT2G15320, AT2G16250, AT2G16460, AT2G16620, AT2G16835, AT2G17000, AT2G17010, AT2G17500, AT2G18100,
AT2G18190, AT2G18193, AT2G18240, AT2G18480, AT2G18630, AT2G18670, AT2G18720, AT2G18840, AT2G18860, AT2G19160, AT2G19340, AT2G19350, AT2G19780, AT2G19790, AT2G20030, AT2G20230, AT2G20740, AT2G20760, AT2G20780, AT2G21190, AT2G21340, AT2G21480, AT2G22180, AT2G22425, AT2G22530,
AT2G22900, AT2G23093, AT2G23200, AT2G23300, AT2G23450, AT2G23680, AT2G24040, AT2G24140, AT2G24230, AT2G24480, AT2G25300, AT2G25310, AT2G25410, AT2G25520, AT2G25737, AT2G25890, AT2G26100, AT2G26240, AT2G26360, AT2G26380, AT2G26450, AT2G26500, AT2G26730, AT2G27060, AT2G27240,
AT2G27260, AT2G27270, AT2G27940, AT2G28920, AT2G28960, AT2G28970, AT2G28990, AT2G29000, AT2G29735, AT2G29870, AT2G30160, AT2G30505, AT2G30890, AT2G30933, AT2G31110, AT2G31440, AT2G31820, AT2G32040, AT2G32295, AT2G32380, AT2G32430, AT2G33170, AT2G33280, AT2G34020, AT2G34030,
AT2G34190, AT2G34250, AT2G34350, AT2G34355, AT2G34990, AT2G35070, AT2G35090, AT2G35170, AT2G35420, AT2G35460, AT2G35910, AT2G35970, AT2G36300, AT2G36500, AT2G36540, AT2G36550, AT2G36630, AT2G37050, AT2G37580, AT2G37585, AT2G37700, AT2G37890, AT2G37975, AT2G37980, AT2G38330,
AT2G38550, AT2G38905, AT2G39445, AT2G39805, AT2G39920, AT2G39960, AT2G40316, AT2G40710, AT2G40935, AT2G41000, AT2G41050, AT2G41160, AT2G41225, AT2G41705, AT2G41990, AT2G42220, AT2G42290, AT2G42350, AT2G42360, AT2G42770, AT2G42930, AT2G42950, AT2G42960, AT2G43240, AT2G43660,
AT2G43670, AT2G43745, AT2G43800, AT2G44000, AT2G44280, AT2G45340, AT2G46060, AT2G46160, AT2G46300, AT2G46320, AT2G46493, AT2G46494, AT2G46495, AT2G46620, AT2G46850, AT2G47560, AT2G48060, AT3G01360, AT3G01380, AT3G01570, AT3G01620, AT3G02420, AT3G02450, AT3G02645, AT3G02690,
AT3G02880, AT3G03100, AT3G03160, AT3G03305, AT3G03550, AT3G03680, AT3G05230, AT3G05280, AT3G05390, AT3G05470, AT3G05610, AT3G05975, AT3G05990, AT3G06170, AT3G06440, AT3G06450, AT3G06460, AT3G06470, AT3G06620, AT3G06630, AT3G06640, AT3G07080, AT3G07190, AT3G07320, AT3G07380,
AT3G07540, AT3G07570, AT3G07900, AT3G07910, AT3G07950, AT3G08530, AT3G08680, AT3G08790, AT3G08920, AT3G08930, AT3G08980, AT3G09010, AT3G09470, AT3G09990, AT3G10290, AT3G10540, AT3G10910, AT3G11070, AT3G11110, AT3G11130, AT3G11320, AT3G11530, AT3G11680, AT3G11850, AT3G12030,
AT3G12100, AT3G12180, AT3G13410, AT3G13900, AT3G13950, AT3G14320, AT3G14360, AT3G14410, AT3G14960, AT3G15350, AT3G15710, AT3G15830, AT3G16180, AT3G17350, AT3G17430, AT3G17640, AT3G17675, AT3G17780, AT3G18450, AT3G18460, AT3G18470, AT3G18570, AT3G18930, AT3G19100, AT3G19230,
AT3G19250, AT3G19320, AT3G19330, AT3G20395, AT3G20450, AT3G20510, AT3G20590, AT3G20610, AT3G20820, AT3G21310, AT3G21620, AT3G22235, AT3G22290, AT3G22910, AT3G22920, AT3G23650, AT3G23750, AT3G23770, AT3G24040, AT3G24180, AT3G24460, AT3G24570, AT3G25120, AT3G25160, AT3G25290,
AT3G25410, AT3G25480, AT3G25490, AT3G25610, AT3G25670, AT3G25950, AT3G26350, AT3G26445, AT3G26670, AT3G27220, AT3G27230, AT3G27270, AT3G27330, AT3G27390, AT3G27540, AT3G27870, AT3G28040, AT3G28250, AT3G28270, AT3G28310, AT3G28320, AT3G28510, AT3G28520, AT3G28540, AT3G28580,
AT3G28670, AT3G29060, AT3G29170, AT3G29760, AT3G29970, AT3G30300, AT3G43520, AT3G44220, AT3G44330, AT3G44370, AT3G44380, AT3G44830, AT3G44970, AT3G45660, AT3G45680, AT3G45690, AT3G45700, AT3G45710, AT3G45720, AT3G45810, AT3G46240, AT3G46260, AT3G46270, AT3G46280, AT3G46350,
AT3G46355, AT3G46370, AT3G46400, AT3G46410, AT3G46420, AT3G47090, AT3G47200, AT3G48030, AT3G48140, AT3G48570, AT3G48650, AT3G49070, AT3G49155, AT3G49220, AT3G49310, AT3G49370, AT3G50230, AT3G51090, AT3G51340, AT3G51670, AT3G51890, AT3G52060, AT3G52460, AT3G52470, AT3G52640,
AT3G52760, AT3G52950, AT3G53840, AT3G53940, AT3G54085, AT3G54100, AT3G54200, AT3G54510, AT3G54730, AT3G54740, AT3G55640, AT3G55820, AT3G56160, AT3G56740, AT3G56760, AT3G57100, AT3G57160, AT3G57170, AT3G57280, AT3G57830, AT3G58600, AT3G58720, AT3G59070, AT3G59110, AT3G59310,
AT3G59320, AT3G59330, AT3G59340, AT3G59510, AT3G59660, AT3G60070, AT3G60540, AT3G60860, AT3G60950, AT3G60966, AT3G60990, AT3G61180, AT3G61300, AT3G61480, AT3G61550, AT3G61750, AT3G62270, AT3G62580, AT3G63340, AT3G63380, AT3G66654, AT4G00005, AT4G00280, AT4G00290, AT4G00300,
AT4G00895, AT4G00910, AT4G01110, AT4G01150, AT4G01240, AT4G01330, AT4G01410, AT4G02630, AT4G02690, AT4G02900, AT4G03010, AT4G03115, AT4G03340, AT4G03410, AT4G03460, AT4G03500, AT4G03950, AT4G04200, AT4G04340, AT4G05040, AT4G05140, AT4G05220, AT4G05430, AT4G06676, AT4G07390,
AT4G08230, AT4G08878, AT4G08895, AT4G09090, AT4G09100, AT4G09110, AT4G09120, AT4G09130, AT4G09160, AT4G09462, AT4G09464, AT4G09465, AT4G09466, AT4G09467, AT4G09580, AT4G10060, AT4G10170, AT4G10360, AT4G10430, AT4G11000, AT4G11230, AT4G11300, AT4G11440, AT4G11610, AT4G11680,
AT4G11730, AT4G11810, AT4G12090, AT4G12590, AT4G12980, AT4G13150, AT4G13160, AT4G13266, AT4G13270, AT4G13600, AT4G13630, AT4G13820, AT4G14230, AT4G14240, AT4G14305, AT4G14358, AT4G14730, AT4G15010, AT4G15430, AT4G15470, AT4G15953, AT4G15975, AT4G16162, AT4G16165, AT4G16650,
AT4G17080, AT4G17180, AT4G17245, AT4G17280, AT4G17430, AT4G17580, AT4G17585, AT4G17790, AT4G17910, AT4G17920, AT4G18205, AT4G18220, AT4G18250, AT4G18260, AT4G19380, AT4G19450, AT4G19645, AT4G20100, AT4G20310, AT4G20450, AT4G20790, AT4G21060, AT4G21250, AT4G21260, AT4G21570,
AT4G22120, AT4G22730, AT4G22840, AT4G22990, AT4G23050, AT4G23530, AT4G23740, AT4G24530, AT4G24550, AT4G24840, AT4G24920, AT4G25090, AT4G25870, AT4G26240, AT4G26490, AT4G26550, AT4G26770, AT4G26820, AT4G26830, AT4G26940, AT4G26965, AT4G27480, AT4G27585, AT4G27720, AT4G27840,
AT4G28088, AT4G28570, AT4G28670, AT4G28770, AT4G28890, AT4G29240, AT4G29450, AT4G29654, AT4G29735, AT4G29850, AT4G29870, AT4G29990, AT4G30020, AT4G30060, AT4G30240, AT4G30260, AT4G30370, AT4G30400, AT4G30650, AT4G30660, AT4G30830, AT4G31040, AT4G31100, AT4G31110, AT4G31250,
AT4G31350, AT4G32120, AT4G32130, AT4G32140, AT4G32290, AT4G32390, AT4G32510, AT4G32760, AT4G33230, AT4G33565, AT4G33700, AT4G33905, AT4G34220, AT4G34320, AT4G34330, AT4G35335, AT4G35380, AT4G35530, AT4G35840, AT4G35870, AT4G36210, AT4G36850, AT4G37220, AT4G37250, AT4G37420,
AT4G37690, AT4G38050, AT4G38200, AT4G38290, AT4G38310, AT4G38350, AT4G38380, AT4G38490, AT4G38640, AT4G38790, AT4G39110, AT4G39270, AT4G40042, AT4G40070, AT5G01460, AT5G01760, AT5G01880, AT5G01950, AT5G01960, AT5G01990, AT5G02070, AT5G02940, AT5G03700, AT5G04500, AT5G04960,
AT5G05280, AT5G05310, AT5G05520, AT5G05657, AT5G05820, AT5G06330, AT5G06490, AT5G06660, AT5G06700, AT5G06940, AT5G07040, AT5G07571, AT5G07600, AT5G07630, AT5G07960, AT5G08250, AT5G09310, AT5G09710, AT5G10020, AT5G10190, AT5G10820, AT5G11230, AT5G11570, AT5G11730, AT5G13430,
AT5G13440, AT5G13890, AT5G14030, AT5G14210, AT5G14285, AT5G14480, AT5G14550, AT5G14880, AT5G15050, AT5G15640, AT5G16010, AT5G16170, AT5G16880, AT5G16900, AT5G16920, AT5G17190, AT5G17600, AT5G17630, AT5G17740, AT5G17750, AT5G17760, AT5G19025, AT5G19070, AT5G19130, AT5G19570,
AT5G19750, AT5G19870, AT5G20050, AT5G21130, AT5G22070, AT5G22160, AT5G22200, AT5G22780, AT5G22850, AT5G22870, AT5G23160, AT5G23550, AT5G23575, AT5G24010, AT5G24155, AT5G24170, AT5G25040, AT5G25050, AT5G25330, AT5G25400, AT5G25420, AT5G25430, AT5G25640, AT5G25930, AT5G25970,
AT5G26200, AT5G26250, AT5G26740, AT5G27370, AT5G27430, AT5G27490, AT5G27830, AT5G27870, AT5G28350, AT5G28450, AT5G28470, AT5G33280, AT5G35460, AT5G35525, AT5G35570, AT5G35730, AT5G35735, AT5G35740, AT5G36001, AT5G36130, AT5G36290, AT5G37450, AT5G38240, AT5G38250, AT5G38260,
AT5G38380, AT5G38510, AT5G38990, AT5G39000, AT5G39020, AT5G39030, AT5G39630, AT5G39990, AT5G40250, AT5G40670, AT5G40720, AT5G40830, AT5G41760, AT5G42000, AT5G42200, AT5G42440, AT5G42570, AT5G42620, AT5G43020, AT5G43140, AT5G43420, AT5G43710, AT5G43745, AT5G44760, AT5G45320,
AT5G45450, AT5G46150, AT5G46600, AT5G46610, AT5G46630, AT5G46650, AT5G47130, AT5G47530, AT5G47610, AT5G48190, AT5G48360, AT5G48660, AT5G48740, AT5G48750, AT5G48940, AT5G49060, AT5G49470, AT5G49540, AT5G49770, AT5G49780, AT5G49900, AT5G49945, AT5G49990, AT5G50170, AT5G50290,
AT5G50420, AT5G50460, AT5G50530, AT5G50640, AT5G51160, AT5G51420, AT5G51560, AT5G52180, AT5G52270, AT5G52780, AT5G52790, AT5G52990, AT5G53010, AT5G53110, AT5G53320, AT5G53340, AT5G53600, AT5G53610, AT5G53910, AT5G54100, AT5G54710, AT5G54830, AT5G54860, AT5G55180, AT5G55320,
AT5G55330, AT5G55340, AT5G55350, AT5G55360, AT5G55370, AT5G55380, AT5G55950, AT5G55960, AT5G56020, AT5G56050, AT5G56100, AT5G56980, AT5G57100, AT5G57270, AT5G57500, AT5G57750, AT5G57830, AT5G58300, AT5G59470, AT5G59616, AT5G59650, AT5G59660, AT5G59680, AT5G59740, AT5G59770,
AT5G60010, AT5G60070, AT5G61240, AT5G61350, AT5G61520, AT5G61610, AT5G62620, AT5G62710, AT5G62890, AT5G63000, AT5G63225, AT5G63230, AT5G63240, AT5G63250, AT5G63390, AT5G63410, AT5G63490, AT5G64600, AT5G64640, AT5G65000, AT5G65470, AT5G65660, AT5G65980, AT5G66070, AT5G66330,
AT5G66660, AT5G66670, AT5G66675, AT5G66790, AT5G67200, AT5G67460, ATCES1, ATCHX1, ATCHX13, ATCHX5, ATCHX7, ATCHX8, ATCSLB05, ATG10, ATGLR1.2, ATI1, ATI2, AtIPCS1, AtIPCS3, ATL15, ATL1F, ATL2, ATL3, ATL4, ATL43,
ATL4H, ATL6, ATL63, ATL8, ATL9, ATNTT2, atp8, ATPD, ATPMEPCRC, ATPUP20, ATRER1A, ATRER1C1, ATS2, ATSTE14B, ATSYP24, ATSYTF, ATYKT62, AVP1, AZG1, AZG2, BAP2, BAS1, BASS2, BAT1, BAT5,
BCS1, BI1, BIG, BIL4, BOR1, BOR4, BOR5, BR6OX1, BR6OX2, BRH1, BTS, C4H, CAB1, CAB2, CAB3, CALS1, CALS5, CalS7, Cand8, CAT2, CAT3, CAT4, CAT5, CAT6, CAT7,
CAT8, CAT9, CAX1, CAX2, CAX3, CAX4, CAX5, CAX6, ccb206, CCB3, CCC1, CcdA, ccmFN1, CCMFN2, CCMH, CCR1, CCR2, CCR3, CCR4, CDPK1, CDS2, CDS4, CDS5, cemA, CER9,
CESA1, CESA10, CESA2, CESA4, CESA5, CESA6, CESA9, CEV1, CGLD27, CHX10, CHX11, CHX12, CHX14, CHX15, CHX16, CHX17, CHX18, CHX19, CHX2, CHX20, CHX21, CHX23, CHX24, CHX25, CHX26,
CHX27, chx28, CHX3, CHX4, CHX6A, CHX6B, CHX9, CLC-A, CLC-B, CLC-C, CLC-D, CLC-E, CLC-F, CLC2, CLS, CNGC1, CNGC10, CNGC11, CNGC12, CNGC13, CNGC14, CNGC16, CNGC17, CNGC18, CNGC19,
CNGC3, COBL5, COPT2, COPT3, COPT4, COPT5, COPT6, COR314-TM2, COR413-PM1, COR413-PM2, COR413IM1, COV1, cox1, COX10, COX15, cox2, COX3, CPD, CPI1, CPK14, CPK15, CPK17, CPK18, CPK19, CPK20,
CPK22, CPK23, CPK24, CPK25, CPK27, CPK29, CPK30, CPK31, CPK32, CPK34, CRK, CRK1, CRK10, CRK12, CRK13, CRK14, CRK15, CRK16, CRK18, CRK19, CRK2, CRK20, CRK21, CRK22, CRK23,
CRK24, CRK25, CRK26, CRK27, CRK28, CRK29, CRK3, CRK30, CRK31, CRK32, CRK33, CRK34, CRK37, CRK38, CRK39, CRK4, CRK40, CRK41, CRK42, CRK5, CRK6, CRK7, CRK8, CSLB02, CSLB03,
CSLB04, CSLB06, CSLD1, CSLD2, CSLD3, CSLD4, CSLD5, CSLD6, CSLE1, CSLG1, CSLG2, CSLG3, CUE1, CYB-1, CYP51G1, CYP51G2, CYP702A1, CYP702A2, CYP702A3, CYP702A5, CYP702A6, CYP702A8, CYP703A2, CYP704A1, CYP704A2,
CYP704B1, CYP705A4, CYP707A1, CYP707A2, CYP707A3, CYP707A4, CYP708A1, CYP708A2, CYP708A3, CYP709B1, CYP709B2, CYP709B3, CYP710A1, CYP710A2, CYP710A3, CYP710A4, CYP711A1, CYP715A1, CYP716A1, CYP716A2, CYP718, CYP71A14, CYP71A15, CYP71A16, CYP71A18,
CYP71A19, CYP71A20, CYP71A21, CYP71A22, CYP71A23, CYP71A24, CYP71A25, CYP71A26, CYP71A27, CYP71A28, CYP71B11, CYP71B12, CYP71B13, CYP71B14, CYP71B16, CYP71B17, CYP71B19, CYP71B2, CYP71B20, CYP71B21, CYP71B22, CYP71B23, CYP71B24, CYP71B25, CYP71B28,
CYP71B29, CYP71B3, CYP71B31, CYP71B32, CYP71B38, CYP71B4, CYP71B5, CYP71B7, CYP71B8, CYP721A1, CYP722A1, CYP724A1, CYP72A10, CYP72A11, CYP72A13, CYP72A14, CYP72A15, CYP72A7, CYP72A8, CYP72A9, CYP72C1, CYP735A1, CYP735A2, CYP76C1, CYP76C2,
CYP76C4, CYP78A5, CYP78A6, CYP78A7, CYP78A9, CYP81D5, CYP81G1, CYP82C2, CYP82C3, CYP82C4, CYP82G1, CYP83B1, CYP84A4, CYP86A1, CYP86A2, CYP86A4, CYP86A7, CYP86A8, CYP87A2, CYP94B1, CYP94B3, CYP94C1, CYP94D1, CYP98A8, CYP98A9,
DAD2, DD46, DEP, DES-1-LIKE, DET2, DHAR1, DiT1, DIT2.1, DiT2.2, DNF, DOGT1, DUR3, DWF4, DWF5, EDA10, EDA30, EDS5, EIN2, EIR1, emb1211, EMB1290, EMB1467, EMB2752, EMB3135, ENODL10,
ENODL19, ENODL20, ENODL21, ENT1, ENT4, ENT6, ENT7, EPC1, ERD2, ERD2B, ERD4, ERG28, EXLA1, EXO70A3, EXP26, EXP3, EXPA1, EXPA10, EXPA11, EXPA12, EXPA13, EXPA14, EXPA15, EXPA16, EXPA17,
EXPA18, EXPA2, EXPA20, EXPA21, EXPA22, EXPA23, EXPA24, EXPA25, EXPA4, EXPA5, EXPA6, EXPA7, EXPA8, EXPA9, EXPB1, EXPB2, EXPB3, EXPB4, EXPB5, FAC1, FAH1, FAH2, FAO3, FH3, Fh5,
FH6, FIP1, FK, FLA15, FLA16, FLA17, FLA18, FLA20, FLA21, FMO GS-OX3, FRD3, FRK1, FRO1, FRO4, FRO5, FRO6, FRO7, FRO8, FT1, FTSH1, ftsh10, FTSH11, ftsh3, ftsh4, FTSH6,
ftsh7, FTSH8, ftsh9, FUR1, FUT10, FUT11, FUT12, FUT13, FUT2, FUT3, FUT4, FUT5, FUT6, FUT7, FUT8, FUT9, G3Pp1, G3Pp2, G3Pp3, G3Pp4, G3Pp5, G4, GALT1, GAMMA-TIP, GCR1,
GDPD4, GDPD5, GDPD6, GLDH, GLR1.1, GLR1.3, GLR1.4, GLR2, GLR2.1, GLR2.2, GLR2.3, GLR2.4, GLR2.5, GLR2.6, GLR2.7, GLR2.8, GLR2.9, GLR3.3, GLR3.4, GLR3.5, GLR3.6, GLR5, GLUR2, GNL2, GORK,
GOS11, GOS12, GPT1, GPT2, GRP14, GRP16, GRP17, GRP18, GRP19, GRP20, GSL03, GSL04, GSL05, GSL09, GSL1, GSL10, GSL11, GSL12, GSL8, GSNAP, GTG1, GTG2, GTR1, GTR2, GulLO1,
GulLO2, GulLO3, GulLO4, GulLO5, GulLO6, GulLO7, GUS1, GUS2, GUS3, HA11, HA4, HA5, HA6, HA7, HA8, HA9, HAK5, HAP6, HCF106, HHP1, HHP2, HHP3, HHP4, HHP5, HKL3,
HKT1, HMA1, HMA5, HOS3-1, HPT1, HR1, HR2, HR3, HR4, HSD1, HSD2, HSD3, HSD4, HSD5, HSD6, HSD7, HST, HVA22A, HVA22B, HVA22C, HVA22D, HVA22E, HVA22F, HYD1, IAR1,
IKU2, IREG1, IREG2, IREG3, IRT1, IRT2, IRT3, IRX1, IRX14, IRX14-L, IRX3, IRX9, IRX9-L, J2, J3, KAT1, KAT2, KAT3, KCO1, KCO2, KCO3, KCO5, KCO6, KCS10, KCS11,
KCS12, KCS13, KCS14, KCS15, KCS16, KCS17, KCS18, KCS19, KCS2, KCS20, KCS21, KCS3, KCS4, KCS5, KCS6, KCS7, KCS8, KCS9, KEA3, KEA4, KEA5, KEA6, KEU, KOM, KOR2,
KT2/3, KT5, KUP10, KUP11, KUP3, KUP5, KUP6, KUP9, LAF3, LAG1, LAG13, LCV1, LCV2, LCV3, LHB1B1, LHB1B2, LHCA1, LHCA2, LHCA3, LHCA4, Lhca5, Lhca6, LHCB2.1, LHCB2.2, LHCB2.3,
LHCB3, LHCB4.1, LHCB4.2, LHCB4.3, LHCB5, LHCB6, LOH2, LPAT3, LPAT4, LPAT5, LRR XI-23, MEE16, MEE39, MGT2, MGT3, MGT4, MGT6, MGT9, MHX, MLO1, MLO10, MLO11, MLO12, MLO13, MLO14,
MLO15, MLO2, MLO3, MLO4, MLO5, MLO6, MLO7, MLO8, MLO9, MNS1, MNS2, MOL1, MSL10, MSL2, MSL3, MSL4, MSL5, MSL6, MSL9, MSS1, MTPA1, MTPA2, MTPB1, NAC004, NAC005,
NAC048, NAC067, NAP5, NAT12, NAT7, NAT8, NAXT1, NCS1, ND1, ndhA, ndhI, NdhN, NdhT, NFXL2, NHD1, NHD2, NHL22, NHL25, NHX1, NHX2, NHX3, NHX4, NHX5, NHX6, NHX8,
NiaP, NIP1;2, NIP2, NIP2;1, NIP3;1, NIP4;1, NIP4;2, NIP5;1, NIP6;1, NIP7;1, NLM1, NPQ7, NPSN11, NPSN12, NPSN13, NRAMP1, NRAMP2, NRAMP3, NRAMP4, NRAMP5, NRAMP6, NRT1.6, NRT1.7, NRT1.9, NRT2.2,
NRT2.3, NRT2.4, NRT2.5, NRT2.6, NRT2.7, NTMC2T2.1, NTMC2T5.1, NTMC2T5.2, NTMC2T6.1, NTMC2T6.2, NTT1, OCT1, OCT2, OCT3, OCT4, OCT5, OCT6, OLEO1, OLEO2, OLEO3, OLEO4, ORTHL, OWL1, OXA1, OXA1L,
PATL1, PATL2, PCR11, PDAT, PDE135, PDE149, PDE334, PDIL5-2, PDIL5-3, PDIL5-4, PDK1, PDR2, PE11, PEN3, petD, PEX13, PGIP1, PGIP2, PGP1, PGPS2, PGSIP7, PGSIP8, PHB1, PHB2, PHB3,
PHB4, PHB5, PHB6, PHB7, PHO1, PHO1;H1, PHT1;1, PHT1;2, PHT1;3, PHT1;4, PHT1;5, PHT1;6, PHT1;7, PHT1;8, PHT1;9, PHT2;1, PI4K GAMMA 4, PIN1, PIN3, PIN4, PIN5, PIN6, PIN7, PIN8, PIP1;4,
PIP1;5, PIP1A, PIP1B, PIP1C, PIP2;4, PIP2;5, PIP2;8, PIP2A, PIP2B, PIP2E, PIP3, PIS2, PLDDELTA, PLDEPSILON, PLDGAMMA2, PLDGAMMA3, PLSP1, Plsp2A, PM-ANT, PMEPCRF, PMP22, PMR5, PMT1, PMT2, PMT5,
PMT6, PNT1, POD1, PP2-A2, PPT1, PPT2, PR5K, PRK3, PRK4, PS1, PS2, psaA, psaB, PSAG, PSAK, PSB28, psbB, psbC, psbD, psbE, psbF, psbH, psbI, psbJ, psbL,
psbM, psbN, psbT, PSBX, PSBY, PTR2, PTR4, PTR6, PUP1, PUT1, PUT2, PUT4, PUT5, PUX2, PYRD, RAC10, RAC2, RAC6, RBL1, RBL10, RBL12, RBL13, RBL14, RBL15, RBL2,
RBL3, RBL4, RBL5, RBL6, RBL7, RBOH F, RBOHA, RBOHB, RBOHD, RCI2A, RCI2B, RD28, RER1B, RFO1, RHA3A, RHA3B, RHD2, RHS12, RHS16, RHS17, RHS6, RIE1, RIN2, RIN3, RKF1,
RKF2, RKP, RLK, RMV1, ROD1, ROH1, ROP1, ROP10, ROP9, RPH1, RSR4, RTH, RUL1, RUS3, RUS4, RXW8, SAG101, SAG18, SAMTL, SAR1, SC3, SCAMP2, SCAMP3, SCAMP4, SCAMP5,
SCY1, SCY2, SD2-5, SDH4, SDP6, SECA2, SECE1, SGR4, SHB1, SIAR1, SIP1;2, SIP1A, SIP2;1, SIS3, SKOR, sks3, SLAH1, SLAH2, SLAH3, SLAH4, SLP3, SMT3, SNAP29, SNAP30, SNAP33,
SNC4, SOS1, SPIK, SPP, SPPA, SPPL1, SPPL2, SPPL3, SPPL4, SPPL5, SQE2, SQE3, SQE6, SQP1, SQP2, SRF1, SRF2, SRF3, SRF4, SRF5, SRF6, SRF7, SRF8, SRFR1, STE14A,
STP1, STP11, STP12, STP14, STP2, STP4, STP6, STP7, STP9, STT3A, STT3B, SUC1, SULTR1;1, SULTR1;2, SULTR1;3, SULTR2;1, SULTR3;1, SULTR3;2, SULTR3;4, SULTR3;5, SULTR4;1, SULTR4;2, SURF1, SYP111, SYP112,
SYP121, SYP122, SYP123, SYP124, SYP125, SYP131, SYP132, SYP23, SYP31, SYP32, SYP41, SYP42, SYP43, SYP51, SYP52, SYP61, SYP72, SYP73, SYP81, SYTC, SYTD, TAP38, TAR2, TBL1, TBL10,
TBL11, TBL12, TBL13, TBL14, TBL15, TBL16, TBL18, TBL19, TBL2, TBL20, TBL21, TBL22, TBL23, TBL24, TBL25, TBL26, TBL28, TBL30, TBL31, TBL35, TBL36, TBL37, TBL38, TBL39, TBL4,
TBL41, TBL42, TBL43, TBL45, TBL5, TBL6, TBL7, TBL8, TBL9, TDT, TET10, TET11, TET12, TET13, TET14, TET15, TET16, TET17, TET2, TET3, TET4, TET5, TET6, TET7, TET8,
TET9, TIP2, TIP2;2, TIP2;3, TMKL1, TPC1, TPK4, TPP, TPST, TRN1, TRN2, TT12, UBC33, UBC34, UBP16, UBP18, UBP19, UBP27, UMAMIT1, UMAMIT10, UMAMIT11, UMAMIT12, UMAMIT13, UMAMIT14, UMAMIT15,
UMAMIT16-psi, UMAMIT17, UMAMIT19, UMAMIT2, UMAMIT20, UMAMIT21, UMAMIT22, UMAMIT23, UMAMIT24, UMAMIT25, UMAMIT26, UMAMIT27, UMAMIT28, UMAMIT29, UMAMIT3, UMAMIT30, UMAMIT31, UMAMIT32, UMAMIT33, UMAMIT34, UMAMIT35, UMAMIT36, UMAMIT37, UMAMIT38, UMAMIT4,
UMAMIT40, UMAMIT41, UMAMIT42, UMAMIT43-psi, UMAMIT44, UMAMIT45, UMAMIT46, UMAMIT47, UMAMIT6, UMAMIT7, UMAMIT8, UMAMIT9, UNE7, UTR5, UTR6, VAD1, VAM3, VAMP711, VAMP712, VAMP713, VAMP714, VAMP721, VAMP723, VAMP724, VAMP725,
VAMP726, VAMP727, VAR1, VAR2, VHP2;2, VP2, VPS35A, VPS35B, VSR1, VSR2, VSR3, VSR4, VSR5, VSR6, VTI13, VTI1B, WAK1, WAK2, WAK3, WAK4, WAK5, WAKL1, WAKL10, WAKL2, WAKL3,
WAKL4, WAKL5, WAKL6, WAT1, WIT2, XERICO, XF1, XT1, XT2, XXT3, XXT4, XXT5, ycf1, ycf4, YKT61, YLMG1-1, YLMG1-2, YLMG2, YLS7, YMF16, YSL1, YSL3, YSL4, YSL6, ZIP1,
ZIP10, ZIP11, ZIP12, ZIP2, ZIP3, ZIP4, ZIP5, ZIP6, ZIP7, ZIP8, ZIP9

Genes annotated directly: is active in, IBA | located in, IEA (407):
ABCB1 ABCB11 ABCB12 ABCB13 ABCB14 ABCB15 ABCB16 ABCB17 ABCB18 ABCB19 ABCB2 ABCB21 ABCB22 ABCB27 ABCB29 ABCB3 ABCB5 ABCB7 ABCB9 ABCG24 ABCG28 ABCI17 ADS1 ALF5 APY1
APY2 ARL AT1G02260 AT1G03670 AT1G05030 AT1G08350 AT1G08890 AT1G08900 AT1G10340 AT1G10980 AT1G11200 AT1G11670 AT1G14230 AT1G14240 AT1G14250 AT1G14670 AT1G15150 AT1G15160 AT1G15170 AT1G15180 AT1G16180 AT1G16310 AT1G18990 AT1G19450 AT1G20925
AT1G22540 AT1G22550 AT1G22570 AT1G22882 AT1G23070 AT1G23300 AT1G25500 AT1G27040 AT1G33080 AT1G33090 AT1G33100 AT1G33110 AT1G33440 AT1G33480 AT1G34050 AT1G34470 AT1G42470 AT1G47530 AT1G49200 AT1G49210 AT1G49220 AT1G49230 AT1G54730 AT1G59740 AT1G61890
AT1G64820 AT1G66760 AT1G66780 AT1G67300 AT1G71140 AT1G71360 AT1G71870 AT1G71900 AT1G72120 AT1G72125 AT1G72130 AT1G72140 AT1G72480 AT1G73700 AT1G74780 AT1G74830 AT1G76520 AT1G76530 AT1G77220 AT1G79520 AT1G80530 AT2G01070 AT2G01970 AT2G04050 AT2G04070
AT2G04080 AT2G04090 AT2G04100 AT2G04900 AT2G05755 AT2G07727 AT2G12190 AT2G16660 AT2G16980 AT2G16990 AT2G18590 AT2G19880 AT2G21120 AT2G24170 AT2G24600 AT2G26690 AT2G28120 AT2G30300 AT2G33205 AT2G34360 AT2G37900 AT2G38100 AT2G38510 AT2G39130 AT2G39210
AT2G40420 AT2G40460 AT2G41190 AT2G47830 AT2G48020 AT3G01350 AT3G01630 AT3G01930 AT3G03620 AT3G03700 AT3G04440 AT3G05150 AT3G05155 AT3G05160 AT3G05165 AT3G05400 AT3G05940 AT3G08650 AT3G09330 AT3G09340 AT3G09570 AT3G11325 AT3G18773 AT3G20460 AT3G20870
AT3G21670 AT3G21690 AT3G23550 AT3G23870 AT3G25260 AT3G25280 AT3G26590 AT3G28960 AT3G30390 AT3G30875 AT3G32047 AT3G53960 AT3G54450 AT3G54830 AT3G56200 AT3G57220 AT3G58060 AT4G00350 AT4G03440 AT4G03450 AT4G03470 AT4G03480 AT4G03490 AT4G04750 AT4G04760
AT4G09640 AT4G10150 AT4G10160 AT4G12650 AT4G13800 AT4G14390 AT4G19180 AT4G21903 AT4G21910 AT4G22790 AT4G23030 AT4G23950 AT4G34950 AT4G36790 AT4G38730 AT5G02170 AT5G02180 AT5G08500 AT5G10420 AT5G11960 AT5G13400 AT5G13760 AT5G14120 AT5G14940 AT5G15240
AT5G16720 AT5G16740 AT5G17010 AT5G17700 AT5G17830 AT5G17850 AT5G18840 AT5G19640 AT5G19700 AT5G19930 AT5G25100 AT5G35160 AT5G37310 AT5G38030 AT5G38820 AT5G42090 AT5G42210 AT5G44050 AT5G45275 AT5G46040 AT5G49130 AT5G50140 AT5G50520 AT5G50630 AT5G52050
AT5G52450 AT5G54700 AT5G59250 AT5G60460 AT5G62730 AT5G65290 AT5G65380 AtVEX1 BETA-TIP Cand6 Cand7 CAX11 CAX7 CAX9 CB5LP CCX4 CNBT1 CNGC15 CNGC5 CNGC6 CNGC7 CNGC8 CNGC9 CYP705A1 CYP705A12
CYP705A13 CYP705A15 CYP705A18 CYP705A19 CYP705A2 CYP705A20 CYP705A21 CYP705A22 CYP705A23 CYP705A24 CYP705A25 CYP705A27 CYP705A28 CYP705A3 CYP705A30 CYP705A32 CYP705A33 CYP705A5 CYP705A6 CYP705A8 CYP705A9 CYP712A1 CYP712A2 CYP71B10 CYP71B26
CYP71B34 CYP71B35 CYP71B36 CYP71B37 CYP71B6 CYP71B9 CYP76C3 CYP77A4 CYP79B3 CYP81D1 CYP81D11 CYP81D2 CYP81D3 CYP81D4 CYP81D6 CYP81D7 CYP81D8 CYP81F2 CYP81F3 CYP81F4 CYP81H1 CYP89A2 CYP89A3 CYP89A5 CYP89A6
CYP89A7 CYP91A2 CYP93D1 CYP98A3 DELTA-TIP DGK1 DND1 DTX1 DTX35 ECA1 ECA2 ECA3 ECA4 EMP1 ERD6 ERDL6 ERL2 ESL1 GDU2 GDU3 GDU4 GDU5 GDU6 GDU7 GPAT2
GPAT3 GPAT4 GPAT5 GPAT6 GPAT7 GPAT8 GPT HMA2 HMA3 HMA4 INT1 INT2 INT3 INT4 KEA2 LPP2 LPP4 LPPbeta MAPR4 MEE15 MEE55 MNS3 MT-CYB MTP11 NAP12
NFD4 NRT1.1 NRT1.5 NRT1.8 NRT1:2 PAA1 PAA2 PAP1 petB PGLCT PGP10 PTR1 PTR3 PTR5 RAN1 RSH2 SAG29 SFP1 SFP2 SGB1 SWEET1 SWEET10 SWEET11 SWEET12 SWEET13
SWEET14 SWEET16 SWEET17 SWEET2 SWEET3 SWEET4 SWEET6 SWEET7 SWEET8 SWEET9 TIP1;3 TIP3;1 TIP4;1 TIP5;1 TMN1 TMN6 TMN7 TMT1 TMT2 TMT3 UNE2 UPS1 UPS2 UPS3 UPS4
UPS5 VGT1 YSL5 YSL7 YSL8 ZF14 ZIFL2

Genes annotated directly: is active in, IBA (212):
PRA1.A3 LPP3 LACS8 AT1G22860 AT1G74620 AT5G62460 DL1E AT1G11090 SLD2 XIC TPR8 AT3G53850 XIJ AT3G47550 AT4G39670 GLTP3 AT5G64500 AT5G02060 AT1G61270 KMS2 AVA-P1 DGK7 DWF1 ORP3B LysoPL2
AT3G18670 MAPR3 AAP3 LACS4 AAP2 XIE FQR1 LHT7 AVA-P4 AT5G38070 ALDH3H1 AT1G25530 ORP3C AT5G04700 PSY1R DL1B MSBP1 AT5G14980 LACS2 PES2 AT5G41130 DL1D AT1G77420 FAAH AT2G47115
AT5G04730 AAP6 AT3G03770 LHT1 CB5-D AT2G39410 RABE1e ACD11 AT1G61850 AT4G02620 PI-4KBETA2 AT5G59840 AMSH2 AT5G11650 KDTA VPS34 CYP77B1 AT2G02960 CYP79F1 VHA-C3 BIP1 ALDH3F1 AT1G70505 AT4G27270 AT2G22730
GLTP2 AT3G48620 MAPR2 AT5G04690 AT1G49180 UNE9 SUT2 XIH RAB8 DGK2 XIA TT7 AT2G47630 AT2G30690 AT1G62450 AT2G37200 AT3G55180 XIF AT1G07970 LPLAT1 KMS1 RABE1c AT4G02030 AT3G26820 AT1G67640
UNE18 AT2G25610 AAP4 AT1G12070 DRP5A ORP2A CB5-B CYP77A9 AT2G44330 AT2G46890 AT1G80510 LACS6 CB5-A XIK AT5G35810 PRA1.A1 AT4G36750 AT2G39400 CYP89A9 LACS1 AT1G57730 ORP4B SLD1 DL1C AT1G47670
DGK3 ORP4C ORP1B AT5G65687 AT5G41800 AAP5 AT3G44160 DGK6 ORP4A AT5G37230 AT5G37250 MYA1 AT3G15380 SCN1 AT1G49405 AT3G50810 BIP2 ORP2B AT4G11030 CYP79A2 XI-I XIG VIIIA AT1G71680 CYP79C1
BIP3 AT3G55190 LACS7 AT2G02970 DL3 MYA2 ORP1A RAB8C AT1G02610 DGK4 AT5G37270 CYP77A6 DRP3B AT3G02030 PES1 CYP79C2 ALDH3I1 OEP80 AT4G24015 LACS9 LHT2 AT3G01760 CB5-C ARC5 VIIIB
GLTP1 AT2G16510 AT5G41120 ORP1D ER PRA1.A2 AT3G61960 ATM2 ATM1 LPLAT2 XIB AT3G54065 AT4G37235 CYP79F2 AT5G58800 AT1G19880 CPFTSY PSKR2 AVA-P2 ADL6 RPK1 AT1G48640 MAKR2 MAKR5 ORP1C
LAX2 LACS3 AT5G16120 LAX3 CYP76C7 AAP1 AT4G32530 XID DGK5 AT1G77730 DRP4C AT2G01275

Complexes and other annotated entities (1):
- Camalexin biosynthetic metabolon complex: located in, NAS PMID:31511315
